GO term: diaphragm development
Species: Danio rerio
Database: Gene Ontology annotations
Description: The progression of the diaphragm over time from its initial formation to the mature structure. The diaphragm is a skeletal muscle that is responsible for contraction and expansion of the lungs.
Identifier: GO:0060539
Parent terms: is a skeletal muscle organ development; part of respiratory system development
Aspect: biological process
Evidence codes: ISS sequence or structural similarity

Genes annotated directly (1):
- tcf21 (transcription factor 21): involved in, ISS
